# Hypertrophy, Left Ventricular

Organism: Homo sapiens
Source: Harmonizome dataset HuGE Navigator Gene-Phenotype Associations
Set type: phenotype
Association: gene-phenotype associations by automated GWAS curation
Measurement: genetic association by text-mining

Genes (137):
GRK4, ADRB2, GNB3, ATR, IL10, ATP2A2, ADCY6, IL15, CYP3A5, TNFAIP3, LAMP2, MMP2, SLC6A4, CCN2, ACE, NPR1, CCR5, CMYA5, MIR22, HSD11B1, VEGFA, OLR1, AGTR1, CPT1A, PTGS2,
AGT, SOX5, CNTLN, ACE2, VDR, NMB, SCN7A, PON2, TNF, GHRL, CYP2C9, CNBD1, GHSR, ADRB1, PPARA, RAF1, PPARG, AGTR2, TGFB1, KIRREL3-AS3, CYP11B2, BDKRB2, ADRB3, ESR1, MEF2A,
LPL, IGF1R, MT-TT, EDNRA, ACTC1, TPM1, IGF1, CYP19A1, PPARGC1A, IL6, TLR4, MMP1, KLK1, ANG, SLC20A1, HSD3B1, CMA1, SLC25A46, ALOX15, SFRP2, KCNB1, TTN, PTPN11, TMEM232, PTGS1,
MT-TL1, CRP, NCAM1, SCN5A, ADRA2C, ESR2, LEPR, VEGFB, TNFRSF11B, TNNI3, CPT1B, CPT2, RYR1, NPY2R, TIMP2, TLCD2, SLC22A5, MT-ND1, NPY5R, ADD1, PRKAG2, CTF1, NOS3, MSTN, MMP3,
HFE, GC, NPY1R, PTGES3, MYL3, ENPP1, SERPINE1, TNNT2, CYBA, PPP3R1, TGFB3, POLG, PON1, GLA, NPY, AR, APOB, MYL2, MTHFR, NPPB, APOE, MYOCD, EDN1, GDF15, SLC27A6,
MMP9, SPP1, MYH7, NPPA, PPARD, CPE, CRNKL1, HTR2A, MYBPC3, TH, HSD3B2, TMTC1
